metabolic dysfunction-associated steatotic liver disease
Danio rerio, Alliance of Genome Resources disease annotations

A steatotic liver disease characterized by at least one of five specified cardiometabolic risk factors and no other discernible cause with normal to no alcohol use. The five cardiometabolic risk factors are: (1) higher than normal body mass index or waist circumference; (2) higher than normal serum glucose or glycated hemoglobin level, or type 2 diabetes; (3) higher than normal blood pressure or hypertensive treatment; (4) higher than normal plasma triglycerides or lipid lowering treatment; and (5) lower than normal plasma high-density lipoprotein cholesterol.

Identifier: DOID:0080208
Synonyms: MAFLD; MASLD; metabolic-associated fatty liver disease; metabolic dysfunction-associated fatty liver disease; metabolic dysfunction-related steatotic liver disease; NAFL
Parent terms: is a steatotic liver disease
Child terms with annotated genes: metabolic dysfunction-associated steatohepatitis (69)
Evidence codes: IEA electronic annotation; TAS traceable author statement

Associated genes (209):
- abcc2: implicated via orthology, IEA based on ABCC2 (Hsa)
- abcc3 (ATP-binding cassette, sub-family C (CFTR/MRP), member 3): marker via orthology, IEA based on Abcc3 (Rno)
- abcg5 (ATP binding cassette subfamily G member 5): marker via orthology, IEA based on Abcg5 (Rno)
- abcg8: marker via orthology, IEA based on Abcg8 (Rno)
- acaca: marker via orthology, IEA based on Acaca (Rno)
- acacb (acetyl-CoA carboxylase beta): marker via orthology, IEA based on Acacb (Rno)
- acadvl: marker via orthology, IEA based on Acadvl (Rno)
- aco1: implicated via orthology, IEA based on Aco1 (Rno)
- actb1: implicated via orthology, IEA based on Actb (Rno)
- actb2: implicated via orthology, IEA based on Actb (Rno)
- adipoqa: implicated via orthology, IEA based on ADIPOQ (Hsa) | marker via orthology, IEA based on ADIPOQ (Hsa), Adipoq (Rno); IEA based on ADIPOQ (Hsa)
- adipoqb: implicated via orthology, IEA based on ADIPOQ (Hsa) | marker via orthology, IEA based on ADIPOQ (Hsa), Adipoq (Rno); IEA based on ADIPOQ (Hsa)
- adipor2: implicated via orthology, IEA based on ADIPOR2 (Hsa) | marker via orthology, IEA based on Adipor2 (Rno); IEA based on ADIPOR2 (Hsa)
- adrb3a: implicated via orthology, IEA based on ADRB3 (Hsa)
- adrb3b: implicated via orthology, IEA based on ADRB3 (Hsa)
- ahcy: implicated, TAS (p14nb) PMID:25043405
- akt1: marker via orthology, IEA based on Akt1 (Rno) | implicated via orthology, IEA based on AKT1 (Hsa)
- aldh1l2: implicated via orthology, IEA based on Aldh1l2 (Mmu)
- aldh2.1: implicated via orthology, IEA based on ALDH2 (Hsa)
- aldh2.2: implicated via orthology, IEA based on ALDH2 (Hsa)
- apoea (apolipoprotein Ea): implicated via orthology, IEA based on Apoe (Rno)
- apoeb: implicated via orthology, IEA based on Apoe (Rno)
- atg7: marker via orthology, IEA based on Atg7 (Rno)
- atp5f1a: implicated via orthology, IEA based on Atp5f1a (Rno)
- becn1: marker via orthology, IEA based on Becn1 (Rno)
- cahz: marker via orthology, IEA based on Ca3 (Rno)
- ccl35.1: marker via orthology, IEA based on CCL5 (Hsa); IEA based on Ccl5 (Rno) | implicated via orthology, IEA based on Ccl5 (Rno)
- ccl35.2: implicated via orthology, IEA based on Ccl5 (Rno) | marker via orthology, IEA based on CCL5 (Hsa), Ccl2 (Rno); IEA based on Ccl5 (Rno)
- ccl38.1: marker via orthology, IEA based on Ccl2 (Rno); IEA based on CCL2 (Hsa)
- ccl38.6: marker via orthology, IEA based on CCL2 (Hsa); IEA based on Ccl2 (Rno)
- ccr11.1: implicated via orthology, IEA based on CCR2 (Hsa)
- ccr2: implicated via orthology, IEA based on CCR2 (Hsa)
- col1a1a: implicated via orthology, IEA based on Col1a1 (Rno)
- col1a1b: implicated via orthology, IEA based on Col1a1 (Rno)
- dgat2: implicated via orthology, IEA based on DGAT2 (Hsa) | marker via orthology, IEA based on Dgat2 (Rno)
- ezh2: marker via orthology, IEA based on Ezh2 (Rno)
- fasn: marker via orthology, IEA based on Fasn (Rno)
- foxo1a: implicated via orthology, IEA based on Foxo1 (Rno)
- foxo1b: implicated via orthology, IEA based on Foxo1 (Rno)
- fto: marker via orthology, IEA based on Fto (Rno)
- g6pd: marker via orthology, IEA based on G6pd (Rno)
- ggt1a: marker via orthology, IEA based on GGT1 (Hsa)
- ggt1b: marker via orthology, IEA based on GGT1 (Hsa)
- gpt (glutamic--pyruvic transaminase): marker via orthology, IEA based on GPT (Hsa)
- gpt2: marker via orthology, IEA based on GPT2 (Hsa)
- gsr: marker via orthology, IEA based on Gsr (Rno)
- gstk1: marker via orthology, IEA based on Gstk1 (Rno)
- gstk2: marker via orthology, IEA based on Gstk1 (Rno)
- gstk4: marker via orthology, IEA based on Gstk1 (Rno)
- hadhaa: marker via orthology, IEA based on Hadha (Rno)
- hadhab: marker via orthology, IEA based on Hadha (Rno)
- hamp: marker via orthology, IEA based on HAMP (Hsa), Hamp (Rno)
- hmgcra: marker via orthology, IEA based on Hmgcr (Rno)
- hmgcrb: marker via orthology, IEA based on Hmgcr (Rno)
- hp: marker via orthology, IEA based on HP (Hsa), Hp (Rno)
- htr2aa: marker via orthology, IEA based on HTR2A (Hsa)
- htr2ab: marker via orthology, IEA based on HTR2A (Hsa)
- htr2b: marker via orthology, IEA based on HTR2B (Hsa)
- ide: marker via orthology, IEA based on Ide (Rno)
- ifnphi2: marker via orthology, IEA based on IFNA2 (Hsa)
- ifnphi3: marker via orthology, IEA based on IFNA2 (Hsa)
- igf1: marker via orthology, IEA based on Igf1 (Rno)
- igf1ra: marker via orthology, IEA based on Igf1r (Rno)
- igf1rb: marker via orthology, IEA based on Igf1r (Rno)
- igfbp7: marker via orthology, IEA based on Igfbp7 (Rno)
- il10: marker via orthology, IEA based on IL10 (Hsa)
- il13: marker via orthology, IEA based on IL13 (Hsa)
- il1b: implicated via orthology, IEA based on IL1B (Hsa)
- il1fma: marker via orthology, IEA based on IL1RN (Hsa)
- il6: marker via orthology, IEA based on IL6 (Hsa)
- insra: implicated via orthology, IEA based on Insr (Rno) | marker via orthology, IEA based on Insr (Rno)
- insrb: marker via orthology, IEA based on Insr (Rno) | implicated via orthology, IEA based on Insr (Rno)
- irgf1: implicated via orthology, IEA based on Iigp1c (Mmu)
- irs2a: marker via orthology, IEA based on Irs2 (Rno)
- jak2a: implicated via orthology, IEA based on Jak2 (Rno)
- jak2b: implicated via orthology, IEA based on Jak2 (Rno)
- krt18a.1: marker via orthology, IEA based on KRT18 (Hsa), Krt18 (Rno)
- krt18a.2: marker via orthology, IEA based on KRT18 (Hsa)
- krt18b: marker via orthology, IEA based on KRT18 (Hsa), Krt18 (Rno)
- lepa: implicated via orthology, IEA based on Lep (Mmu) | marker via orthology, IEA based on LEP (Hsa), Lep (Rno)
- lepb: implicated via orthology, IEA based on Lep (Mmu) | marker via orthology, IEA based on LEP (Hsa)
- lepr: implicated via orthology, IEA based on LEPR (Hsa); IEA based on LEPR (Hsa), Lepr (Mmu)
- lpla: implicated via orthology, IEA based on Lpl (Rno)
- mapk8a: marker via orthology, IEA based on Mapk8 (Rno)
- mapk8b: marker via orthology, IEA based on Mapk8 (Rno)
- mfn2: marker via orthology, IEA based on Mfn2 (Rno)
- mhc1uba: implicated via orthology, IEA based on HFE (Hsa) | marker via orthology, IEA based on Azgp1 (Rno)
- mhc1uma: implicated via orthology, IEA based on HFE (Hsa)
- mhc1zba: implicated via orthology, IEA based on HFE (Hsa)
- mhc1zca: implicated via orthology, IEA based on HFE (Hsa)
- mhc1zda: implicated via orthology, IEA based on HFE (Hsa)
- mhc1zea: implicated via orthology, IEA based on HFE (Hsa)
- mhc1zfa: implicated via orthology, IEA based on HFE (Hsa)
- mhc1zja: implicated via orthology, IEA based on HFE (Hsa)
- mir122: marker via orthology, IEA based on MIR122 (Hsa)
- mlycd: marker via orthology, IEA based on Mlycd (Rno)
- mthfr: implicated via orthology, IEA based on MTHFR (Hsa)
- mttp: implicated via orthology, IEA based on MTTP (Hsa)
- nampt4.1: marker via orthology, IEA based on Nampt (Rno)
- nfe2l2a: implicated via orthology, IEA based on Nfe2l2 (Rno)
- ngfa: marker via orthology, IEA based on NGF (Hsa)
- ngfb: marker via orthology, IEA based on NGF (Hsa)
- nlrc11 (NLR family, CARD domain containing 11): implicated via orthology, IEA based on Nlrp3 (Mmu)
- nlrc7: implicated via orthology, IEA based on Nlrp3 (Mmu)
- nlrc8: implicated via orthology, IEA based on Nlrp3 (Mmu)
- nlrc9: implicated via orthology, IEA based on Nlrp3 (Mmu)
- nlrp12l: implicated via orthology, IEA based on Nlrp3 (Mmu)
- nlrp3: implicated via orthology, IEA based on Nlrp3 (Mmu)
- nlrp3l2: implicated via orthology, IEA based on Nlrp3 (Mmu)
- nr1h4: marker via orthology, IEA based on Nr1h4 (Rno)
- nts: marker via orthology, IEA based on NTS (Hsa)
- pgrmc1 (progesterone receptor membrane component 1): implicated via orthology, IEA based on Pgrmc1 (Mmu)
- phyh: marker via orthology, IEA based on Phyh (Rno)
- pklr: marker via orthology, IEA based on Pklr (Rno)
- pla2g7: marker via orthology, IEA based on PLA2G7 (Hsa)
- plin1: implicated via orthology, IEA based on Lsd2 (Dme)
- plin3: implicated via orthology, IEA based on Lsd2 (Dme)
- plin6: implicated via orthology, IEA based on Lsd2 (Dme)
- pnpla3: implicated via orthology, IEA based on PNPLA3 (Hsa), Pnpla3 (Mmu); IEA based on PNPLA3 (Hsa)
- pon1: marker via orthology, IEA based on Pon2 (Rno)
- pon2: marker via orthology, IEA based on Pon2 (Rno)
- ppargc1a: implicated via orthology, IEA based on Ppargc1a (Rno); IEA based on PPARGC1A (Hsa)
- ppargc1b: marker via orthology, IEA based on Ppargc1b (Rno)
- ppdpfa: implicated via orthology, IEA based on Ppdpf (Mmu)
- ppdpfb: implicated via orthology, IEA based on Ppdpf (Mmu)
- psmd7 (proteasome 26S subunit, non-ATPase 7): implicated via orthology, IEA based on Rpn8 (Dme)
- rnh1 (ribonuclease/angiogenin inhibitor 1): implicated via orthology, IEA based on Nlrp3 (Mmu)
- samm50: implicated via orthology, IEA based on SAMM50 (Hsa)
- samm50l: implicated via orthology, IEA based on SAMM50 (Hsa)
- scd (stearoyl-CoA desaturase (delta-9-desaturase)): marker via orthology, IEA based on Scd (Rno)
- scdb: marker via orthology, IEA based on Scd (Rno)
- serpine1: marker via orthology, IEA based on SERPINE1 (Hsa)
- si:ch211-114l13.1: implicated via orthology, IEA based on Nlrp3 (Mmu)
- si:ch211-133h13.1 (si:ch211-133h13.1): implicated via orthology, IEA based on Nlrp3 (Mmu)
- si:ch211-149a19.3: implicated via orthology, IEA based on Nlrp3 (Mmu)
- si:ch211-15j1.1: implicated via orthology, IEA based on Nlrp3 (Mmu)
- si:ch211-15j1.5: implicated via orthology, IEA based on Nlrp3 (Mmu)
- si:ch211-181d7.1: implicated via orthology, IEA based on Nlrp3 (Mmu)
- si:ch211-181d7.2: implicated via orthology, IEA based on Nlrp3 (Mmu)
- si:ch211-187g4.1: implicated via orthology, IEA based on Nlrp3 (Mmu)
- si:ch211-196h16.5: implicated via orthology, IEA based on Nlrp3 (Mmu)
- si:ch211-197e7.1: implicated via orthology, IEA based on Nlrp3 (Mmu)
- si:ch211-207e19.2: implicated via orthology, IEA based on Nlrp3 (Mmu)
- si:ch211-213a13.5: implicated via orthology, IEA based on Nlrp3 (Mmu)
- si:ch211-217a12.1: marker via orthology, IEA based on GPT (Hsa)
- si:ch211-226o13.1: implicated via orthology, IEA based on Nlrp3 (Mmu)
- si:ch211-232d10.1: implicated via orthology, IEA based on Nlrp3 (Mmu)
- si:ch211-278p9.2: implicated via orthology, IEA based on Nlrp3 (Mmu)
- si:ch211-76m11.3: implicated via orthology, IEA based on Nlrp3 (Mmu)
- si:ch73-168d20.1 (si:ch73-168d20.1): implicated via orthology, IEA based on Nlrp3 (Mmu)
- si:ch73-236c18.2: implicated via orthology, IEA based on Nlrp3 (Mmu)
- si:ch73-236c18.3: marker via orthology, IEA based on GGT1 (Hsa)
- si:ch73-236c18.5: implicated via orthology, IEA based on Nlrp3 (Mmu)
- si:ch73-24k9.2: implicated via orthology, IEA based on Nlrp3 (Mmu)
- si:ch73-286h23.3 (si:ch73-286h23.3): implicated via orthology, IEA based on Nlrp3 (Mmu)
- si:ch73-50f9.4: implicated via orthology, IEA based on Nlrp3 (Mmu)
- si:ch73-59p9.2: marker via orthology, IEA based on GGT1 (Hsa)
- si:dkey-11n14.1: implicated via orthology, IEA based on Nlrp3 (Mmu)
- si:dkey-121n8.5 (si:dkey-121n8.5): implicated via orthology, IEA based on Nlrp3 (Mmu)
- si:dkey-121n8.7: implicated via orthology, IEA based on Nlrp3 (Mmu)
- si:dkey-165e24.1: implicated via orthology, IEA based on Nlrp3 (Mmu)
- si:dkey-165o8.1: implicated via orthology, IEA based on Nlrp3 (Mmu)
- si:dkey-178j11.5: implicated via orthology, IEA based on Nlrp3 (Mmu)
- si:dkey-222h21.12: marker via orthology, IEA based on GGT1 (Hsa)
- si:dkey-222h21.3: implicated via orthology, IEA based on Nlrp3 (Mmu)
- si:dkey-222h21.4: implicated via orthology, IEA based on Nlrp3 (Mmu)
- si:dkey-222h21.5: implicated via orthology, IEA based on Nlrp3 (Mmu)
- si:dkey-230i18.2: implicated via orthology, IEA based on Nlrp3 (Mmu)
- si:dkey-23k10.2: implicated via orthology, IEA based on Nlrp3 (Mmu)
- si:dkey-257e4.2 (si:dkey-257e4.2): implicated via orthology, IEA based on Nlrp3 (Mmu)
- si:dkey-26m3.3: implicated via orthology, IEA based on Nlrp3 (Mmu)
- si:dkey-40m6.14: marker via orthology, IEA based on Gstk1 (Rno)
- si:dkey-71l4.3: implicated via orthology, IEA based on Nlrp3 (Mmu)
- si:dkey-71l4.4: implicated via orthology, IEA based on Nlrp3 (Mmu)
- si:dkey-82i20.1: implicated via orthology, IEA based on Nlrp3 (Mmu)
- si:dkeyp-100h4.1: implicated via orthology, IEA based on Nlrp3 (Mmu)
- si:dkeyp-15a6.2 (si:dkeyp-15a6.2): implicated via orthology, IEA based on Nlrp3 (Mmu)
- sidt2: implicated via orthology, IEA based on Sidt2 (Mmu)
- sirt1: marker via orthology, IEA based on SIRT1 (Hsa)
- sirt2: implicated via orthology, IEA based on Sirt2 (Rno)
- sirt4: marker via orthology, IEA based on Sirt4 (Rno)
- sirt6: marker via orthology, IEA based on Sirt6 (Rno)
- slc22a21: marker via orthology, IEA based on Slc22a4 (Rno), Slc22a5 (Rno)
- slc22a4: marker via orthology, IEA based on Slc22a4 (Rno), Slc22a5 (Rno)
- slc22a5: marker via orthology, IEA based on Slc22a4 (Rno), Slc22a5 (Rno)
- slc27a1a: implicated via orthology, IEA based on Fatp2 (Dme)
- slc27a1b: implicated via orthology, IEA based on Fatp2 (Dme)
- slc27a4: implicated via orthology, IEA based on Fatp2 (Dme)
- slc7a3a: implicated, TAS (ihb202Tg) PMID:25130427
- sod2: implicated via orthology, IEA based on SOD2 (Hsa)
- srebf1: marker via orthology, IEA based on Srebf1 (Rno) | implicated via orthology, IEA based on SREBF1 (Hsa)
- stat3: implicated via orthology, IEA based on Stat3 (Rno)
- tfr1a: marker via orthology, IEA based on Tfrc (Rno)
- tfr1b: marker via orthology, IEA based on Tfrc (Rno)
- tg: implicated via orthology, IEA based on TG (Hsa)
- tlr4ba: marker via orthology, IEA based on Tlr4 (Rno)
- tlr9: marker via orthology, IEA based on TLR9 (Hsa)
- tnfa: marker via orthology, IEA based on TNF (Hsa); IEA based on Tnf (Rno)
- tnfb: marker via orthology, IEA based on TNF (Hsa)
- ube2a: implicated via orthology, IEA based on Ubc6 (Dme)
- ube2al: implicated via orthology, IEA based on Ubc6 (Dme)
- ube2b: implicated via orthology, IEA based on Ubc6 (Dme)
- ubr1: implicated via orthology, IEA based on Ubr1 (Dme)
- ubr2: implicated via orthology, IEA based on Ubr1 (Dme)
- ucp2: implicated via orthology, IEA based on Ucp2 (Rno) | marker via orthology, IEA based on UCP2 (Hsa), Ucp2 (Rno)
- vdra: marker via orthology, IEA based on VDR (Hsa)
- vdrb: marker via orthology, IEA based on VDR (Hsa)
- xbp1: marker via orthology, IEA based on Xbp1 (Rno)
- zmpste24: implicated via orthology, IEA based on STE24 (Sce)

Further genes annotated to more specific terms (44):
acer3 adra2a amfra amfrb apoa1a apoa1b atg12 atg5 birc2 bnip3la bnip3lb cd68 chia.1 chia.2 chia.3 chia.4 chia.5 cldn1 cpt1aa cyp7a1 cyp7a1b dre-mir-21-1 dre-mir-21-2 gpbar1 hspa5
icam3 irf5 mc4r mir223 nos2a nos2b nwd1 pck1 pdgfrb pink1 prkn ripk3 serpinf1 smad4a smad4b sod1 sphk2 ulk1a vwf
